Phenotype: abnormal GABAergic neuron morphology
Species: Mus musculus
Database: Mouse Genome Informatics, Mammalian Phenotype annotations of single-gene genotypes
Description: any structural anomaly of the neurons that utilize gamma-aminobutyric acid as a neurotransmitter
Identifier: MP:0003245
Synonyms: abnormal GABA neurons
Parent terms: is a abnormal neuron morphology
Child terms with annotated genes: loss of GABAergic neurons (9); abnormal cerebellar Golgi cell morphology (2)

Genes whose perturbation gives this phenotype (16):
- Dbx1 (developing brain homeobox 1): Dbx1<tm1Tmj>/Dbx1<tm1Tmj> PMID:11239429
- Mkln1 (muskelin 1, intracellular mediator containing kelch motifs): Mkln1<Gt(OST448976)Lex>/Mkln1<Gt(OST448976)Lex> PMID:21482357
- Ip6k3 (inositol hexaphosphate kinase 3): Ip6k3<tm1.1Snyd>/Ip6k3<tm1.1Snyd> PMID:26245967
- Dlx5 (distal-less homeobox 5): Dlx5<tm1Jlr>/Dlx5<tm1Jlr> PMID:12533617
- Slc25a12 (solute carrier family 25 (mitochondrial carrier, Aralar), member 12): Slc25a12<Gt(OST123999)Lex>/Slc25a12<Gt(OST123999)Lex> PMID:23216354
- Vps54 (VPS54 GARP complex subunit): Vps54<wr>/Vps54<wr> PMID:20643756
- Slc6a8 (solute carrier family 6 (neurotransmitter transporter, creatine), member 8): Slc6a8<tm1.2Lbar>/Y PMID:27466184
- Tardbp (TAR DNA binding protein): Tardbp<em1Rhbr>/Tardbp<em1Rhbr> PMID:29556029
- Lbx1 (ladybird homeobox 1): Lbx1<tm1Gld>/Lbx1<tm1Gld> PMID:16234809
- Bdnf (brain derived neurotrophic factor): Bdnf<tm1Krj>/Bdnf<tm1Krj> PMID:22492034
- Ccdc88a (coiled coil domain containing 88A): Ccdc88a<tm1Mat>/Ccdc88a<tm1Mat> PMID:21632933
- Klk8 (kallikrein related-peptidase 8): Klk8<tm1Shio>/Klk8<tm1Shio> PMID:11273653
- Drd2 (dopamine receptor D2): Drd2<tm1Low>/Drd2<tm1Low> PMID:17409246
- Cbll: Cbll<Tg(Alb-KL)7-2Mhos>/Cbll<Tg(Alb-KL)7-2Mhos> PMID:16039563
- Gbx1 (gastrulation brain homeobox 1): Gbx1<tm1Mrh>/Gbx1<tm1Mrh> PMID:24010020
- Chrna7 (cholinergic receptor, nicotinic, alpha polypeptide 7): Chrna7<tm1Bay>/Chrna7<tm1Bay> PMID:24983521

Further genes annotated to more specific terms (11):
- Arx (aristaless related homeobox)
- Bicd2 (BICD cargo adaptor 2)
- Clcn3 (chloride channel, voltage-sensitive 3)
- Cln5 (ceroid-lipofuscinosis, neuronal 5)
- Cntn1 (contactin 1)
- Dlx6os1 (distal-less homeobox 6, opposite strand 1)
- Drd1 (dopamine receptor D1)
- Helt (helt bHLH transcription factor)
- Plaur (plasminogen activator, urokinase receptor)
- Ppt1 (palmitoyl-protein thioesterase 1)
- Ptf1a (pancreas specific transcription factor, 1a)
